Gene set: MP_EMBRYONIC_LETHALITY_DURING_ORGANOGENESIS_INCOMPLETE_PENETRANCE
Species: Mus musculus
Database: MSigDB 2026.2.Mm, Mammalian Phenotype Ontology
Description: the appearance of lower than Mendelian ratios of organisms of a given genotype due to death of some, but not all of the organisms between embryo turning and the completion of organogenesis (Mus: E9-9.5 to less than E14)
Exact source: MP:0011108

Members (266):
Acvr2a Aff4 Aip Ambra1 Amn Amot Angptl6 Apob Arid3a Arpc5 Arpp19 Atg13 Atxn2l Axin2 Baiap2 Bap1 Bbs1 Bbs4 Bcl2l11 Bmp4 Bmp8b Braf Brca2 Brd1 Brpf1
C1galt1c1 Capns1 Carnmt1 Casp8 Ccn1 Cdh5 Cep41 Chd7 Ciapin1 Cited2 Cluap1 Cnnm2 Commd1 Crebbp Csnk2a1 Dbh Dicer1 Dll4 Dnm1l Dnmt3b Dph1 Dsg2 Dync2i2 Dyrk1a Dzip1
E2f3 Ece1 Egfr Eif3e Elavl1 Elf3 Elp2 Ep300 Epas1 Erbb3 Ercc1 Erf Erp44 Etv6 F10 F2 F2r F3 F5 Fbn1 Fbxw8 Fgfr1 Flnb Flrt2 Flrt3
Flt1 Flvcr1 Fn1 Foxc2 Foxi3 Foxp4 Foxq1 Ftl1 G6pdx Gab1 Gata1 Gck Gcm2 Gfus Gjb3 Gli3 Glrx3 Gne Grhl2 Grip1 Grk2 Gt(ROSA)26Sor Hand1 Hdac2 Heg1
Hes1 Hhex Hif1a Hmgcl Hmgn1 Hopx Hoxa13 Hsd17b2 Hspg2 Htr2b Huwe1 Ift57 Ift88 Ihh Impa1 Inpp5e Insm1 Intu Itga4 Itga7 Itgav Itgb1 Itgb8 Itpk1 Jarid2
Jun Jup Kat2a Kdm6a Kdm8 Kit Krt8 L3mbtl2 Lamc1 Lbx1 Lcmt1 Ldha Lefty1 Letm1 Lhx1 Lztfl1 Maf Map2k1 Mapk14 Mb Mdfi Mdm4 Mecom Med16 Meis1
Mfn1 Mfn2 Mks1 Mttp Naa10 Naca Ncf4 Ncoa6 Nek7 Nelfb Nes Nodal Nr2c2 Osr1 Parva Patz1 Pax3 Pcbp2 Pcna Pdcd2l Pdgfa Pdgfra Pdpn Peg3 Phactr4
Phf13 Phox2b Piezo1 Pik3cb Pitx1 Pitx2 Pkd1 Pkd2 Plod3 Pogz Pole4 Pon3 Pou2f1 Ppard Prdm6 Prickle1 Prkci Prkd1 Ptch1 Pten Ptk2 Ptprj Qrich1 Rab23 Rad9b
Raf1 Rbms1 Rfx3 Rif1 Rigi Rlim Rpl5 Safb Sall1 Sall4 Scrib Secisbp2 Sel1l Shh Shox2 Sirt1 Slc39a4 Smchd1 Smg1 Smn1 Socs3 Sos1 Sox7 Sptan1 Srebf1
Ssbp3 Stag1 Stk35 Sulf2 Supv3l1 Syna T Tbp Tbx2 Tbx3 Tfap2a Tfpi Tgfb1 Tgif1 Th Tie1 Tmem14c Tmsb4x Tnrc6a Tra2b Trim71 Trp53 Trpm6 Tsc2 Ttn
Ubc Vcan Vdac1 Vegfa Vhl Virma Vps26a Wnt11 Wnt3a Wt1 Xpa Xpo7 Xrcc2 Ywhaq Zfp36l1 Zfpm1
